FICUS syndrome
Xenopus tropicalis, Alliance of Genome Resources disease annotations

An autosomal recessive intellectual developmental disorder characterized by dysmorphic facial features, impaired intellectual development, and multisystem features including cardiovascular, urogenital, skeletal, gastrointestinal, and ophthalmologic abnormalities that has material basis in homozygous mutation in the LSM1 gene on chromosome 8p11.

Identifier: DOID:0070793
Synonyms: facial dysmorphism, impaired intellectual development, and cardiac, urogenital, and skeletal anomalies; FICUS
Parent terms: is a autosomal recessive intellectual developmental disorder; is a bone development disease; is a heart disease; is a Facies; is a Urogenital Abnormalities
Evidence codes: IEA electronic annotation

Associated genes (1):
- lsm1 (LSM1 homolog, mRNA degradation associated): implicated via orthology, IEA based on LSM1 (Hsa)
